Organism: Gallus gallus
Source: Gene Ontology annotations
Aspect: biological process
Evidence codes: IBA biological aspect of ancestor; IEA electronic annotation; ISS sequence or structural similarity

Genes annotated directly (4):
- DDX42 (DEAD-box helicase 42): involved in, IEA; ISS
- SF3A1 (splicing factor 3a subunit 1): involved in, IEA
- HTATSF1 (HIV-1 Tat specific factor 1): involved in, IBA; IEA
- SF3A2 (splicing factor 3a subunit 2): involved in, IBA; IEA

GO term: U2-type prespliceosome assembly
The aggregation, arrangement and bonding together of a set of components to form an U2-type prespliceosome.
Identifier: GO:1903241
Synonyms: major prespliceosome assembly; major prespliceosome formation; U2-type prespliceosome formation
Parent terms: is a spliceosomal complex assembly
